Organism: Homo sapiens
Source: Enrichr library lncHUB lncRNA Co-Expression
Set type: genes whose expression correlates most with the named gene across public RNA-seq samples
Resource: https://amp.pharm.mssm.edu/lnchub/

Genes (100):
- FAM131C (family with sequence similarity 131 member C)
- EHD2 (EH domain containing 2)
- IMPA2 (inositol monophosphatase 2)
- QRFPR (pyroglutamylated RFamide peptide receptor)
- MYOCOS (myocilin opposite strand)
- FGF11 (fibroblast growth factor 11)
- ASPA (aspartoacylase)
- IKBIP (IKBKB interacting protein)
- FAM149A (family with sequence similarity 149 member A)
- FBXO16 (F-box protein 16)
- PNCK (pregnancy up-regulated nonubiquitous CaM kinase)
- ARHGEF28 (Rho guanine nucleotide exchange factor 28)
- CYREN (cell cycle regulator of NHEJ)
- MAF (MAF bZIP transcription factor)
- KRABD3 (KRAB domain containing 3)
- HPCAL1 (hippocalcin like 1)
- SLCO4C1 (solute carrier organic anion transporter family member 4C1)
- AK4 (adenylate kinase 4)
- ENPEP (glutamyl aminopeptidase)
- C5orf46 (chromosome 5 open reading frame 46)
- SLC6A8 (solute carrier family 6 member 8)
- POFUT4 (protein O-fucosyltransferase 4)
- POU3F3 (POU class 3 homeobox 3)
- SEC14L6 (SEC14 like lipid binding 6)
- PPP2R3A (protein phosphatase 2 regulatory subunit B''alpha)
- SPAG4 (sperm associated antigen 4)
- TCN2 (transcobalamin 2)
- WDR91 (WD repeat domain 91)
- NPHP3-ACAD11 (NPHP3-ACAD11 readthrough (NMD candidate))
- SLC28A1 (solute carrier family 28 member 1)
- RBP5 (retinol binding protein 5)
- TMEM140 (transmembrane protein 140)
- SLC15A4 (solute carrier family 15 member 4)
- TGFBI (transforming growth factor beta induced)
- CLEC18A (C-type lectin domain family 18 member A)
- FBXO17 (F-box protein 17)
- ACAD11 (acyl-CoA dehydrogenase family member 11)
- RAB11FIP5 (RAB11 family interacting protein 5)
- COL23A1 (collagen type XXIII alpha 1 chain)
- TAL2 (TAL bHLH transcription factor 2)
- DAB2 (DAB adaptor protein 2)
- BICC1 (BicC family RNA binding protein 1)
- GAL3ST1 (galactose-3-O-sulfotransferase 1)
- BNIP3L (BCL2 interacting protein 3 like)
- MAP7D2 (MAP7 domain containing 2)
- ALPK2 (alpha kinase 2)
- CFAP96 (cilia and flagella associated protein 96)
- ARHGAP24 (Rho GTPase activating protein 24)
- CCDC198 (coiled-coil domain containing 198)
- GALNT14 (polypeptide N-acetylgalactosaminyltransferase 14)
- HOXA4 (homeobox A4)
- MAP3K7CL (MAP3K7 C-terminal like)
- FXYD2 (FXYD domain containing ion transport regulator 2)
- NOL3 (nucleolar protein 3)
- IGFBP7 (insulin like growth factor binding protein 7)
- P3H2 (prolyl 3-hydroxylase 2)
- BNIP3 (BCL2 interacting protein 3)
- CD70 (CD70 molecule)
- ZNF395 (zinc finger protein 395)
- TMEM37 (transmembrane protein 37)
- CES4A (carboxylesterase 4A)
- COXFA4L2 (cytochrome c oxidase hypoxia associated subunit FA4L2)
- TM4SF18 (transmembrane 4 L six family member 18)
- ADM (adrenomedullin)
- ENPP3 (ectonucleotide pyrophosphatase/phosphodiesterase 3)
- NDRG1 (N-myc downstream regulated 1)
- TRABD2B (TraB domain containing 2B)
- SLC16A4 (solute carrier family 16 member 4)
- HILPDA (hypoxia inducible lipid droplet associated)
- RAB42 (RAB42, member RAS oncogene family)
- DARS1 (aspartyl-tRNA synthetase 1)
- SLC2A5 (solute carrier family 2 member 5)
- TSPAN9 (tetraspanin 9)
- EGLN3 (egl-9 family hypoxia inducible factor 3)
- VCAM1 (vascular cell adhesion molecule 1)
- CDK18 (cyclin dependent kinase 18)
- CRYZ (crystallin zeta)
- TGFA (transforming growth factor alpha)
- FXYD6-FXYD2 (FXYD6-FXYD2 readthrough)
- TNIP1 (TNFAIP3 interacting protein 1)
- SLC3A1 (solute carrier family 3 member 1)
- SLC16A12 (solute carrier family 16 member 12)
- PLEKHA1 (pleckstrin homology domain containing A1)
- CNDP2 (carnosine dipeptidase 2)
- TLR3 (toll like receptor 3)
- ANKRD33B (ankyrin repeat domain 33B)
- RCBTB2 (RCC1 and BTB domain containing protein 2)
- PGF (placental growth factor)
- KBTBD11 (kelch repeat and BTB domain containing 11)
- SEMA5B (semaphorin 5B)
- SLC6A13 (solute carrier family 6 member 13)
- SPINK13 (serine peptidase inhibitor Kazal type 13)
- MTCP1 (mature T cell proliferation 1)
- PFKP (phosphofructokinase, platelet)
- PLOD2 (procollagen-lysine,2-oxoglutarate 5-dioxygenase 2)
- ANGPTL4 (angiopoietin like 4)
- NNMT (nicotinamide N-methyltransferase)
- SYNPO (synaptopodin)
- YBX3 (Y-box binding protein 3)
- SLC22A2 (solute carrier family 22 member 2)

Gene list: P3H2-AS1
